Gene set: endosomes
Species: Homo sapiens
Database: Harmonizome dataset Phosphosite Textmining Biological Term Annotations
Set type: biological term
Association: protein-biological term associations by occurrence of biological term in abstracts of publications describing phosphosite on protein
Measurement: association by text-mining

Genes (96):
PAM, MAPK3, MAPK9, HRH1, ANXA2, AKTIP, PRKCA, STK39, LMTK1, KDR, MVB12A, FLOT2, PAK1, CCKAR, DAB1, APP, ACAP1, PRKCB, MAPK8, TFEB, GJA1, CCKBR, ADRB1, ANXA1, SGK3,
NPY1R, NUMB, FLOT1, FURIN, PKN1, SET, USP8, AQP2, L1CAM, ROR2, MC1R, IL6ST, HGS, DAPP1, ZFYVE28, RAB11FIP3, MAPT, PLCG1, SYN2, CAV1, DYNLL1, OPRD1, LIFR, MUC1, OCLN,
ATP1A1, CTTN, GSK3B, FYN, APPL1, TLR3, MAPK1, DNM1, LRRK1, ITCH, WNK1, LGR5, CASP8, PKN2, IRF3, GGA3, DYNC1I1, PIGR, CHMP4C, SNX18, VIPR1, PIKFYVE, ZFYVE16, TPD52, AVPR2,
RAB4A, EGFR, AKT1, RAB11A, FCRL4, MTMR2, M6PR, CANX, MMP14, CCR5, SPRY2, CD79A, MC4R, DAG1, OXSR1, PRKCQ, ADRB2, RUFY1, CBL, SLC9A5, BACE1
